Organism: Homo sapiens
Source: miEAA, miRTarBase mature

microRNAs (2):
hsa-miR-192-5p hsa-miR-193b-3p

microRNA set: ZNF823
